Organism: Homo sapiens
Source: Harmonizome dataset GeneRIF Biological Term Annotations
Set type: biological term
Association: gene-biological term associations from literature-supported statements describing functions of genes
Measurement: association by literature curation

Genes (283):
ABCA1, ABCC2, ABCC4, ACE, ADIPOQ, AGT, AHR, AKT1, ALB, AMBP, AOX1, APEX1, APOM, AQP8, ARHGAP12, ARHGEF7, ASGR1, ASGR2, ATM, ATP7B, ATP8B1, BBC3, BCL2L1, BECN1, BMX,
BSG, CASP12, CASP3, CASP7, CAT, CBLC, CCND2, CD2, CD40, CD40LG, CD74, CD81, CD82, CDH1, CDH2, CDKN1A, CDKN1B, CDKN2A, CDX2, CEBPA, CFTR, CIT, CLDN1, CLDN2, COMMD1,
CPS1, CREBBP, CRP, CSF3, CTNNB1, CXCL16, CYP1A2, CYP2B6, CYP2E1, CYP3A4, CYP7A1, DDIT3, DNM2, DPP4, EGF, EGFR, EGR1, EPHA2, ERBB2, ETFA, ETS1, ETV6, EZR, FAM110C, FAS,
FASLG, FES, FGA, FGB, FGF19, FGF2, FGF7, FGFR2, FGFR4, FGG, FOXA1, FOXA2, FOXM1, FOXO1, GAB1, GADD45B, GATA3, GATA6, GFER, GHR, GIT1, GLUL, GOLM1, GPSM2, GRB2,
H3-4, HAVCR2, HAX1, HDAC1, HDAC2, HDAC3, HGF, HGFAC, HGS, HIF1A, HJV, HLX, HMGB1, HMOX1, HNF1A, HNF1B, HNF4A, HPN, ICAM3, ID1, IDH1, IDH2, IDO1, IER3, IFNB1,
IFNG, IFNL3, IGF1, IGF1R, IGFBP3, IL11, IL22, IL6, INS, INSR, ITGB1, ITGB4, JAG1, JAK2, JUN, KDM1A, KLK3, KLRK1, KRAS, KRT7, LDLR, LEPR, LIF, LIMK1, LIPC,
LITAF, MAP4K4, MAPK1, MAPK8, MARK2, MBL2, MCL1, MET, MIR122, MIR124-1, MIR133B, MIR181D, MIR192, MIR27B, MIR30C1, MIR421, MIR499A, MKI67, MMP9, MST1, MTOR, MTTP, MYC, NAMPT, NEWENTRY,
NF2, NFE2L2, NFYC, NR0B2, NR1H4, NR1I2, NR1I3, NR2F1, NR2F2, NRP1, NRP2, NUMA1, OCLN, ONECUT1, PAK1, PAK2, PAK4, PAK6, PCBD1, PCLAF, PCSK9, PDCD1, PDGFRA, PDIA3, PEG10,
PGF, PGR, PIK3CA, PIK3CG, PKHD1, PKM, PLAT, PLK1, POU5F1, PPARA, PPARG, PPARGC1A, PRKCA, PRKCZ, PTGS2, PTK2, PTPN1, RASSF1, RET, RETN, RGS17, RPS6KB1, RSF1, RXRA, S1PR2,
S1PR3, SCARB1, SDC1, SELE, SERPINA1, SERPINA7, SERPINC1, SGK2, SI, SIRT1, SKP2, SLC2A2, SLC2A8, SLC39A14, SLCO1B1, SLCO1B3, SMAD2, SMAD3, SMAD4, SOAT2, SOCS3, SP1, SP3, SPINT1, SPINT2,
SPTBN2, SRC, SRD5A1, SREBF2, ST14, STAM, STAM2, STAT3, STEAP4, STK11, SULT2B1, TBP, TGFA, TGFB1, THBS1, TJP1, TLR4, TNC, TNF, TNFRSF1A, TNFRSF1B, TNFRSF8, TNFSF10, TP53, UGT1A9,
VCAM1, VEGFA, VEGFD, VHL, WASF2, WNT3A, WNT8B, XIAP

Gene set: hepatocyte
The major cell type of the liver. They are arranged in folded sheets facing blood-filled spaces called sinusoids. Hepatocytes are responsible for the synthesis, degradation, and storage of a wide range of substances. They are the site of synthesis of all the plasma proteins, except for antibody, and are the site of storage of glycogen. (BRENDA Tissue and Enzyme Source Ontology, BTO_0000575)
